REL mouse
Mus musculus, Enrichr library TRRUST Transcription Factors 2019

Set type: curated targets of a transcription factor
Resource: https://www.grnpedia.org/trrust/

Genes (28):
- Myc (Myc proto-oncogene, bHLH transcription factor)
- Foxp3 (forkhead box P3)
- Cebpd (CCAAT/enhancer binding protein delta)
- Tnfaip3 (tumor necrosis factor, alpha-induced protein 3)
- Il1b (interleukin 1 beta)
- Il12a (interleukin 12a)
- Igk (immunoglobulin kappa chain complex)
- Ifng (interferon gamma)
- Il21 (interleukin 21)
- Tnf (tumor necrosis factor)
- Pthlh (parathyroid hormone-like peptide)
- Il12b (interleukin 12b)
- Nos2 (nitric oxide synthase 2, inducible)
- E2f3 (E2F transcription factor 3)
- Ccl2 (C-C motif chemokine ligand 2)
- Trgc1 (T cell receptor gamma, constant 1)
- Sod2 (superoxide dismutase 2, mitochondrial)
- Birc3 (baculoviral IAP repeat-containing 3)
- Rc3h1 (RING CCCH (C3H) domains 1)
- Wt1 (WT1 transcription factor)
- Bcl2a1d (B cell leukemia/lymphoma 2 related protein A1d)
- Il23a (interleukin 23, alpha subunit p19)
- Ngb (neuroglobin)
- Rorc (RAR-related orphan receptor gamma)
- Il2 (interleukin 2)
- Ccl5 (C-C motif chemokine ligand 5)
- Ezh2 (enhancer of zeste 2 polycomb repressive complex 2 subunit)
- Il4 (interleukin 4)
